# Procainamide

Organism: Homo sapiens
Source: Harmonizome dataset HMDB Metabolites of Enzymes
Set type: metabolite
Association: protein-metabolite associations by manual literature curation
Measurement: association by literature curation

4-Aminobenzamide substituted on the amide N by a 2-(diethylamino)ethyl group. It is a pharmaceutical antiarrhythmic agent used for the medical treatment of cardiac arrhythmias. (Chemical Entities of Biological Interest Ontology, CHEBI_8428)

Genes (9):
BCHE, CYP2D6, DNMT1, SCN5A, SLC22A1, SLC22A2, SLC22A3, SLC22A4, SLC22A5

Link: http://www.hmdb.ca/metabolites/HMDB15169
